Organism: Candidozyma auris
Source: Gene Ontology annotations
Aspect: molecular function
Evidence codes: IEA electronic annotation

Genes annotated directly (1):
- CJI97_003414: enables, IEA

GO term: peptide-methionine (S)-S-oxide reductase activity
Catalysis of the reaction: L-methionyl-[protein] + [thioredoxin]-disulfide + H2O = L-methionyl-(S)-S-oxide-[protein] + [thioredoxin]-dithiol.
Identifier: GO:0008113
Synonyms: methionine sulfoxide (protein) reductase activity; peptide-methionine-(S)-S-oxide reductase activity; protein-methionine-S-oxide reductase activity
Parent terms: is a oxidoreductase activity, acting on a sulfur group of donors, disulfide as acceptor; is a catalytic activity, acting on a protein
